Compound: WAY-394480
Species: Homo sapiens
Database: Probes & Drugs

Targets (5):
- ALDH1A1 (aldehyde dehydrogenase 1 family member A1): biochemical pActivity 4.7
- FFP: biochemical pActivity 4.7
- GAA (alpha glucosidase): biochemical pActivity 4.95
- KMT2A (lysine methyltransferase 2A): biochemical pActivity 4.4
- MEN1 (menin 1): biochemical pActivity 4.4
